Therapeutic Target Database, successful target

Drugs by highest clinical status
Approved: Prulifloxacin
Phase 3: Pazufloxacin
Phase 2: VB 1953; JNJ-32729463; TNP-2092; Sitafloxacin
Investigative: A-62824 (inhibitor)

Function: Topoisomerase IV is essential for chromosome segregation. It relaxes supercoiled DNA. Performs the decatenation events required during the replication of a circular DNA molecule. MukB stimulates the relaxation activity of topoisomeraseIV and also has a modest effect on decatenation.
EC number: EC 5.6.2.3
Class: Topoisomerase GyrA ParC
Synonyms: parC; Topoisomerase IV subunit A of Escherichia coli
Gene: Bact parC
Target: Bacterial DNA topoisomerase 4A (Bact parC)
